Relations of Homo sapiens SNX16 in MSigDB transcription factor motif sets, through Pathway Commons

SNX16 has its expression controlled by ARNT; ATF3; GABPA; GABPB2; MAX; MYC; NR3C1; SREBF1; TCF3.